# Carbidopa

Organism: Homo sapiens
Source: Harmonizome dataset CTD Gene-Chemical Interactions
Set type: chemical
Association: gene-chemical associations by manual literature curation
Measurement: association by literature curation

The hydrate of 3-(3,4-dihydroxyphenyl)propanoic acid in which the hydrogens alpha- to the carboxyl group are substituted by hydrazinyl and methyl groups (S-configuration). Carbidopa is a dopa decarboxylase inhibitor, so prevents conversion of levodopa to dopamine. It has no antiparkinson activity by itself, but is used in the management of Parkinson's disease to reduce peripheral adverse effects of levodopa. (Chemical Entities of Biological Interest Ontology, CHEBI_3395)

Genes (1):
- COMT (catechol-O-methyltransferase)

Link: http://ctdbase.org/detail.go?type=chem&acc=D002230
